# RPS15

Organism: Homo sapiens
Source: miEAA, NPInter mature

microRNAs (9):
- hsa-miR-100-5p
- hsa-miR-196b-3p
- hsa-miR-7153-5p
- hsa-miR-615-3p
- hsa-miR-1229-3p
- hsa-miR-146a-3p
- hsa-miR-196a-3p
- hsa-miR-505-3p
- hsa-miR-146b-3p
